Charcot-Marie-Tooth disease type 3
Mus musculus, Rat Genome Database disease ontology annotations

A Charcot-Marie-Tooth disease that is characterized by motor and sensory peripheral neuropathies caused by demyelination.

Identifier: DOID:0050540
Synonyms: CMT3; Dejerine Sottas disease; Dejerine-Sottas hypertrophic neuropathy; Dejerine Sottas neuropathy; Dejerine-Sottas neuropathy, autosomal dominant; Dejerine Sottas syndrome
Parent terms: is a autosomal dominant disease; is a autosomal recessive disease; is a Charcot-Marie-Tooth disease
Evidence codes: IAGP association of genotype and phenotype; ISO sequence orthology

Genes annotated directly (5):
- Egr2 (early growth response 2): ISO from OMIM; ISO from ClinVar PMID:17717711
- Gjb1 (gap junction protein, beta 1): ISO from ClinVar PMID:10737979
- Mpz (myelin protein zero): IAGP from MouseDO; ISO from OMIM; ISO from ClinVar PMID:10071056
- Pmp22 (peripheral myelin protein 22): IAGP from MouseDO; ISO from OMIM; ISO from ClinVar PMID:10078969
- Prx (periaxin): ISO from OMIM; ISO from ClinVar PMID:11133365
